glutathione specific gamma-glutamylcyclotransferase activity
Candida parapsilosis CDC317, Gene Ontology annotations

Catalysis of the reaction: glutathione = 5-oxoproline + L-cysteinylglycine.

Identifier: GO:0061928
Parent terms: is a amidine-lyase activity
Aspect: molecular function
Evidence codes: IEA electronic annotation

Genes annotated directly (1):
- CPAR2_402290 (gamma-glutamylcyclotransferase): enables, IEA
